Organism: Homo sapiens
Source: Harmonizome dataset GO Biological Process Annotations 2015
Set type: biological process

Genes (13):
CUL4A, RARA, KMT2E, OGT, IL5, TESC, LEF1, HAX1, IKZF1, ZBTB46, ADIPOQ, C1QC, RUNX1

Set: regulation of granulocyte differentiation
Any process that modulates the frequency, rate or extent of granulocyte differentiation. (Gene Ontology, GO_0030852)
Link: http://amigo.geneontology.org/amigo/term/GO:0030852
